# FZD10

Organism: Homo sapiens
Source: Harmonizome dataset Pathway Commons Protein-Protein Interactions
Set type: interacting protein
Association: protein-protein associations from low-throughput or high-throughput protein-protein interaction data
Measurement: association by data aggregation

frizzled class receptor 10. This gene is a member of the frizzled gene family. Members of this family encode 7-transmembrane domain proteins that are receptors for the Wingless type MMTV integration site family of signaling proteins. Most frizzled receptors are coupled to the beta-catenin canonical signaling pathway. Using array analysis, expression of this intronless gene is significantly up-regulated in two cases of primary colon cancer. [provided by RefSeq, Jul 2008] (NCBI Entrez Gene Database, 11211)

Genes (336):
ABCA1 ABCA9 ABCB1 ABRA ACACA ACACB ACTC1 ADAMTS20 ADNP AGK AGPAT1 AHNAK AHNAK2 AIFM2 AJAP1 ALPK3 ANLN AP4B1 ARFGAP1 ARG1 ARID4B ARID5B ARR3 ARRB1 ARRB2
ATM ATP5F1C ATP5PO ATP6V1D BAHCC1 BICRA BPTF BRD10 BRWD1 BUB1 C4A CACNA1G CALCOCO2 CALD1 CAVIN3 CBFB CCM2L CDC26 CDC42EP1 CDK5RAP2 CDV3 CENPV CEP170 CEP55 CFAP91
CFL1 CHAF1B CKAP4 CLEC11A CLSTN1 CNOT11 CNOT4 CNTN5 CPSF2 CROCC CSF1 CSMD2 CTBP1 CTNNB1 CTR9 CYBA CYP2U1 DACT1 DDX24 DDX47 DDX51 DENND3 DENND6B DHX58 DIP2B
DIRAS2 DNAH8 DNAJB12 DPM1 DUSP15 DVL1 DVL2 DVL3 DYNC1LI1 DYNLRB1 EHHADH ELFN1 EP400 EPC1 ERBIN ERP44 ETV3 ETV6 EXOSC1 FAF2 FAM117B FANCM FASTKD1 FERMT3 FLNA
FN1 FOSL2 FOXC2 FRMD6 FRMPD4 FZR1 GABRR1 GEMIN5 GFPT1 GNA11 GNA14 GNA15 GNAQ GNB1 GNB2 GNB3 GNB4 GNG10 GNG12 GNG13 GNG2 GNG3 GNG4 GNG5 GNG7
GNG8 GPR158 GSK3B GTF3C4 H1-1 H2AC4 H2AZ1 H2BC14 H3-3A HADHB HCFC2 HILPDA HIRA HK1 HNRNPC HOXA10 HOXB5 HSD17B4 HSPB1 IGF2BP2 IL16 IL1B IMMT INSM1 ITGAL
JUN KALRN KANK2 KARS1 KCNG3 KIAA0319 KIF12 KIF20B KLF10 KMT2A LBX2 LCN12 LGALS1 LGALS7B LIMS1 LOX LRP1B LUZP1 MAGEB10 MAGI1 MAP1A MAP3K1 MAP3K5 MAP3K7 MAP7D1
MAST4 MATN4 MAX MCF2L2 MCM4 MCTP2 MED12L MFHAS1 MIB1 MIDEAS MRGBP MRPL14 MRTFA MTRF1 MUC3A MUC5AC MYC MYO18A MYO1D NAIP NAV3 NCOR1 NCOR2 NFIL3 NOMO2
NPC1L1 NPR1 NPTX2 NRDC NUP98 OBSCN OPHN1 OTUD4 PADI2 PALD1 PCBP2 PDHA2 PDLIM4 PDS5B PFDN2 PGD PHF20 PHF6 PITX2 PKM PLA2G4A PLEKHH1 PLOD2 PML POLG
POLR3A POP4 PPA2 PPIP5K2 PPP2R3B PREX2 PRG4 PRKAR1B PRR11 PRRC2A PSMA3 PSMC1 PSMD2 PTBP1 QPCTL RAB11FIP5 RAD50 RAG1 RALGAPA1 RBFA RBFOX2 RBM10 RBM39 RFX7 RIMS2
RPL26L1 RPP30 RPRD2 RPS16 RPS2 RPS21 RPS27L RRM1 RRP1B RUNX1 RUNX2 SACS SAG SAMD9L SBNO2 SDF4 SDHA SEC11C SERPINH1 SETX SGO2 SH3RF1 SHANK2 SHE SIPA1L3
SLC25A10 SMARCA5 SMC6 SMTN SMYD4 SNRPD2 SNRPF SNX19 SPATA31H1 SQOR ST6GALNAC6 SUCLG1 SUCLG2 SYNE1 TAF2 TBL2 TDG TENM2 TEX2 TMEM131L TMPRSS11A TNFRSF18 TNPO1 TNR TNS2
TPH1 TPP1 TRABD2A TRAK1 TRAP1 TRPM1 TRRAP TUBA4A TUBB3 TUBB6 TUFM TXN UBA1 UBA52 UBTF UQCRFS1 USP10 USP36 USP48 WDFY3 WIPF1 XKRX XYLT1 YAF2 ZBTB18
ZBTB40 ZC3H18 ZC3H7B ZFHX3 ZNF106 ZNF354B ZNF541 ZNF586 ZNF703 ZNF740 ZZEF1

Link: http://www.ncbi.nlm.nih.gov/gene/11211
